Organism: Caenorhabditis elegans
Source: Gene Ontology annotations
Aspect: biological process
Evidence codes: IMP mutant phenotype

Genes annotated directly (1):
- lite-1 (High-energy light unresponsive protein 1): involved in, IMP PMID:20436480; IMP PMID:27863243

GO term: negative phototaxis
The directed movement of a cell or organism away from a source of light.
Identifier: GO:0046957
Synonyms: negative phototactic behavior; negative phototactic behaviour; negative taxis in response to light
Parent terms: is a phototaxis; is a negative energy taxis
